NEK4 (NIMA related kinase 4)
Homo sapiens, KEA3, NetworKIN library

Content: substrates predicted by NetworKIN

Predicted substrates (8):
BAG4, CSN2, DAXX, DIXDC1, ITIH1, NEK4, SSRP1, TOB1
